Compound: belinostat
Species: Homo sapiens
Database: DrugCentral

Targets (12):
- BRD4 (bromodomain containing 4): pIC50 7.57; unclassified
- HDAC1 (histone deacetylase 1): inhibitor; mechanism of action; pKi 9.07; enzyme
- HDAC10 (histone deacetylase 10): inhibitor; mechanism of action; pKi 7.23; enzyme
- HDAC11 (histone deacetylase 11): inhibitor; mechanism of action; pKi 7.57; enzyme
- HDAC2 (histone deacetylase 2): inhibitor; mechanism of action; pKi 9.07; enzyme
- HDAC3 (histone deacetylase 3): inhibitor; mechanism of action; pKi 8.82; enzyme
- HDAC4 (histone deacetylase 4): inhibitor; mechanism of action; pIC50 7.569; enzyme
- HDAC5 (histone deacetylase 5): inhibitor; mechanism of action; pKi 7.6; enzyme
- HDAC6 (histone deacetylase 6): inhibitor; mechanism of action; pKi 8.8; enzyme
- HDAC7 (histone deacetylase 7): inhibitor; mechanism of action; pKi 7.29; enzyme
- HDAC8 (histone deacetylase 8): inhibitor; mechanism of action; pKi 7.66; enzyme
- HDAC9 (histone deacetylase 9): inhibitor; mechanism of action; pKi 7.62; enzyme
